GO term: chemosensory behavior
Species: Drosophila melanogaster
Database: Gene Ontology annotations
Description: Behavior that is dependent upon the sensation of chemicals.
Identifier: GO:0007635
Synonyms: behavioral response to chemical stimulus; behavioural response to chemical stimulus; chemosensory behaviour
Parent terms: is a behavior; part of response to chemical
Child terms with annotated genes: chemosensory jump behavior (1); proboscis extension reflex (8); olfactory behavior (73)
Aspect: biological process
Evidence codes: IBA biological aspect of ancestor; IMP mutant phenotype

Genes annotated directly (4):
- gb (genderblind): involved in, IMP PMID:18066061
- Gr66a (Gustatory receptor 66a): involved in, IMP PMID:22279227; IBA
- Gr8a (Gustatory receptor 8a): involved in, IMP PMID:22279227; IBA
- Tmc (Transmembrane channel-like): involved in, IMP PMID:31184585

Genes annotated directly: involved in, IBA (23):
Gr77a, Gr9a, Gr28b, Gr47b, Gr39a, Gr47a, Gr2a, Gr68a, Gr23a, Gr39b, Gr93a, Gr28a, Gr93c, Gr93b, Gr98a, Gr59f, Gr32a, Gr59e, Gr33a, Gr93d, Gr10b, Gr43a, Gr57a

Further genes annotated to more specific terms (81):
acj6 ACXD Adf1 amn aru Blos1 Calr CG8907 CG9664 chico dlt dnc Dop1R1 drk drl Dyrk2 Dysb Egfr Fas2 Fmr1 futsch GABA-B-R2 Gad1 Ggamma1 gish
Gr5a Gr64a Gr64d Ih Ir56d Ir64a Ir8a Krn lush mbm mir-276a mnb NaCP60E Nf1 Nmdar1 NPF NPFR Obp19a Obp56a Obp56d Obp56h Obp69a Obp99a Obp99b Or1a
Or22a Or42a Or49a Or83a Orc3 Orco pain Pino Pka-C1 Pka-R1 Pka-R2 Pp1-87B PQBP1 Prps prt Rdl rg rsh rut scrib Sema5c sgg Sh shi spi
sra Syn TkR99D trp Tsf1 vn
